Isolated tibial hemimelia
Homo sapiens, Orphanet rare diseases and associated genes

A rare congenital limb formation characterized by partial or complete absence of the tibia with a relatively intact fibula.

Identifier: ORPHA:93322
Parent terms: is a Non-syndromic hemimelia

Associated genes (1):
- GLI3 (GLI family zinc finger 3): disease-causing germline mutation(s) (loss of function), PMID:26791356
